Gene set: Osteopetroses
Species: Homo sapiens
Database: Enrichr library Rare Diseases AutoRIF Gene Lists
Set type: genes associated with a disease
Resource: https://amp.pharm.mssm.edu/geneshot/

Genes (110):
- ABO (ABO, alpha 1-3-N-acetylgalactosaminyltransferase and alpha 1-3-galactosyltransferase)
- CDC42 (cell division cycle 42)
- SELL (selectin L)
- TYR (tyrosinase)
- CD14 (CD14 molecule)
- IKBKE (inhibitor of nuclear factor kappa B kinase subunit epsilon)
- MIP (major intrinsic protein of lens fiber)
- ATP6AP1 (ATPase H+ transporting accessory protein 1)
- C2 (complement C2)
- TNFRSF11A (TNF receptor superfamily member 11a)
- NOS2 (nitric oxide synthase 2)
- NFATC1 (nuclear factor of activated T cells 1)
- F2 (coagulation factor II, thrombin)
- MMP9 (matrix metallopeptidase 9)
- C3 (complement C3)
- TG (thyroglobulin)
- MARS1 (methionyl-tRNA synthetase 1)
- TNFRSF11B (TNF receptor superfamily member 11b)
- RELB (RELB proto-oncogene, NF-kB subunit)
- CTNNB1 (catenin beta 1)
- SLC4A2 (solute carrier family 4 member 2)
- CA2 (carbonic anhydrase 2)
- TNFSF11 (TNF superfamily member 11)
- OSCAR (osteoclast associated Ig-like receptor)
- DMP1 (dentin matrix acidic phosphoprotein 1)
- VDR (vitamin D receptor)
- PLEKHM1 (pleckstrin homology and RUN domain containing M1)
- FLT3 (fms related receptor tyrosine kinase 3)
- HBM (hemoglobin subunit mu)
- FGF23 (fibroblast growth factor 23)
- KL (klotho)
- CSF1 (colony stimulating factor 1)
- GHR (growth hormone receptor)
- MTOR (mechanistic target of rapamycin kinase)
- CTSK (cathepsin K)
- SLC29A3 (solute carrier family 29 member 3)
- RAC1 (Rac family small GTPase 1)
- RUNX2 (RUNX family transcription factor 2)
- TFEB (transcription factor EB)
- TYROBP (transmembrane immune signaling adaptor TYROBP)
- BCR (BCR activator of RhoGEF and GTPase)
- SYK (spleen associated tyrosine kinase)
- MYC (MYC proto-oncogene, bHLH transcription factor)
- PTPN6 (protein tyrosine phosphatase non-receptor type 6)
- SOX9 (SRY-box transcription factor 9)
- PTH (parathyroid hormone)
- CLCN7 (Cl-/H+ antiporter 7)
- MSX1 (msh homeobox 1)
- BAD (BCL2 associated agonist of cell death)
- OSTM1 (osteoclastogenesis associated transmembrane protein 1)
- CD4 (CD4 molecule)
- PTS (6-pyruvoyltetrahydropterin synthase)
- EDA (ectodysplasin A)
- KIT (KIT proto-oncogene, receptor tyrosine kinase)
- GPNMB (glycoprotein nmb)
- DAP (death associated protein)
- LRP4 (LDL receptor related protein 4)
- MSC (musculin)
- TFE3 (transcription factor binding to IGHM enhancer 3)
- CEBPA (CCAAT enhancer binding protein alpha)
- NF1 (neurofibromin 1)
- TNF (tumor necrosis factor)
- CSF3R (colony stimulating factor 3 receptor)
- BMP2 (bone morphogenetic protein 2)
- DBP (D-box binding PAR bZIP transcription factor)
- FYN (FYN proto-oncogene, Src family tyrosine kinase)
- COL1A2 (collagen type I alpha 2 chain)
- MSX2 (msh homeobox 2)
- SNX10 (sorting nexin 10)
- FOS (Fos proto-oncogene, AP-1 transcription factor subunit)
- IKBKB (inhibitor of nuclear factor kappa B kinase subunit beta)
- SLC4A4 (solute carrier family 4 member 4)
- LRP5 (LDL receptor related protein 5)
- ANKH (ANKH inorganic pyrophosphate transport regulator)
- RAG1 (recombination activating 1)
- CD40 (CD40 molecule)
- CSF1R (colony stimulating factor 1 receptor)
- SPP1 (secreted phosphoprotein 1)
- SRI (sorcin)
- MITF (melanocyte inducing transcription factor)
- CHUK (component of inhibitor of nuclear factor kappa B kinase complex)
- MAF (MAF bZIP transcription factor)
- MAL (mal, T cell differentiation protein (MAL blood group))
- CA3 (carbonic anhydrase 3)
- ACP5 (acid phosphatase 5, tartrate resistant)
- CD68 (CD68 molecule)
- NFKBIA (NFKB inhibitor alpha)
- NFKB2 (nuclear factor kappa B subunit 2)
- CLC (Charcot-Leyden crystal galectin)
- CBS (cystathionine beta-synthase)
- CSK (C-terminal Src kinase)
- TCIRG1 (T cell immune regulator 1, ATPase H+ transporting V0 subunit a3)
- TRAF6 (TNF receptor associated factor 6)
- CD34 (CD34 molecule)
- SCT (secretin)
- ADO (2-aminoethanethiol dioxygenase)
- PTPN11 (protein tyrosine phosphatase non-receptor type 11)
- RHO (rhodopsin)
- CBL (Cbl proto-oncogene)
- LRRK1 (leucine rich repeat kinase 1)
- CAST (calpastatin)
- PRDM1 (PR/SET domain 1)
- SRC (SRC proto-oncogene, non-receptor tyrosine kinase)
- APOE (apolipoprotein E)
- FERMT3 (FERM domain containing kindlin 3)
- SOST (sclerostin)
- IKBKG (inhibitor of nuclear factor kappa B kinase regulatory subunit gamma)
- COL1A1 (collagen type I alpha 1 chain)
- BMP4 (bone morphogenetic protein 4)
- RELA (RELA proto-oncogene, NF-kB subunit)
